amyotrophic lateral sclerosis
Homo sapiens, Alliance of Genome Resources disease annotations

A motor neuron disease that is characterized by muscle spasticity, rapidly progressive weakness due to muscle atrophy, difficulty in speaking, swallowing, and breathing.

Identifier: DOID:332
Synonyms: ALS; AMYOTROPHIC LATERAL SCLEROSIS, TYPICAL; bulbar motor neuron disease; Charcot disease; Gehrig's disease; Gehrig disease
Parent terms: is a spinal cord disease; is a MOTOR NEURON ATROPHY; is a TDP-43 Proteinopathies
Child terms with annotated genes: amyotrophic lateral sclerosis type 8 (2); amyotrophic lateral sclerosis type 1 (8); amyotrophic lateral sclerosis type 6 (5); amyotrophic lateral sclerosis type 9 (1); amyotrophic lateral sclerosis type 10 (1); amyotrophic lateral sclerosis type 11 (1); amyotrophic lateral sclerosis type 12 (1); amyotrophic lateral sclerosis type 13 (2); amyotrophic lateral sclerosis type 15 (4); amyotrophic lateral sclerosis type 16 (1); amyotrophic lateral sclerosis type 18 (2); amyotrophic lateral sclerosis type 19 (1); amyotrophic lateral sclerosis type 20 (3); amyotrophic lateral sclerosis type 21 (1); amyotrophic lateral sclerosis type 22 (9); amyotrophic lateral sclerosis type 23 (2); sporadic amyotrophic lateral sclerosis (1); amyotrophic lateral sclerosis type 24 (3); amyotrophic lateral sclerosis type 25 (1); amyotrophic lateral sclerosis type 26 (1); amyotrophic lateral sclerosis type 28 (1); amyotrophic lateral sclerosis-parkinsonism/dementia complex 1 (1); Juvenile Amyotrophic Lateral Sclerosis (5); Frontotemporal Dementia and/or Amyotrophic Lateral Sclerosis (9)
Evidence codes: IAGP association of genotype and phenotype; IDA direct assay; IEA electronic annotation; IEP expression pattern; IMP mutant phenotype

Associated genes (103):
- SPTLC1 (serine palmitoyltransferase long chain base subunit 1): implicated via orthology, IEA based on LCB1 (Sce)
- SLC1A2 (solute carrier family 1 member 2): marker, IEP PMID:9539131
- GDNF (glial cell derived neurotrophic factor): marker, IEP PMID:10447463
- APOE (apolipoprotein E): implicated, IAGP PMID:8899655
- AQP4 (aquaporin 4): marker via orthology, IEA based on Aqp4 (Rno)
- MTREX (Mtr4 exosome RNA helicase): marker, IEP PMID:23006766
- JAG2 (jagged canonical Notch ligand 2): implicated via orthology, IEA based on Ser (Dme)
- ITIH4 (inter-alpha-trypsin inhibitor heavy chain 4): marker via orthology, IEA based on Itih4 (Rno) | marker, IEP PMID:23436019
- TARDBP (TAR DNA binding protein): implicated via orthology, IEA based on TBPH (Dme), tardbpb (Dre), tdp-1 (Cel) | implicated, IMP PMID:21752789; IAGP PMID:18372902; IAGP PMID:18309045; 2 more | marker, IEP PMID:21998667; IEP PMID:17023659
- JAG1 (jagged canonical Notch ligand 1): implicated via orthology, IEA based on Ser (Dme)
- BCL2L1 (BCL2 like 1): implicated via orthology, IEA based on Bcl2l1 (Rno)
- ALS2 (alsin Rho guanine nucleotide exchange factor ALS2): implicated, IAGP PMID:11586297 | implicated via orthology, IEA based on Als2 (Dme)
- VAPA (VAMP associated protein A): implicated via orthology, IEA based on Vap33 (Dme), vpr-1 (Cel)
- MTHFR (methylenetetrahydrofolate reductase): implicated, IAGP PMID:21128869
- KIF1B (kinesin family member 1B): marker via orthology, IEA based on Kif1b (Rno)
- TAF15 (TATA-box binding protein associated factor 15): implicated via orthology, IEA based on caz (Dme)
- KIF20A (kinesin family member 20A): implicated via orthology, IEA based on SMY1 (Sce)
- CHCHD10 (coiled-coil-helix-coiled-coil-helix domain containing 10): implicated via orthology, IEA based on chchd10 (Dre)
- ATP13A3 (ATPase 13A3): implicated via orthology, IEA based on YPK9 (Sce)
- RARA (retinoic acid receptor alpha): marker via orthology, IEA based on Rara (Rno)
- GSK3B (glycogen synthase kinase 3 beta): implicated, IDA PMID:12675919
- CCS (copper chaperone for superoxide dismutase): implicated, IDA PMID:26826269 | implicated via orthology, IEA based on CCS1 (Sce)
- NR1D2 (nuclear receptor subfamily 1 group D member 2): implicated via orthology, IEA based on Eip75B (Dme), Eip78C (Dme)
- KDR (kinase insert domain receptor): marker, IEP PMID:16410746
- PON2 (paraoxonase 2): implicated, IAGP PMID:16822964
- TFAM (transcription factor A, mitochondrial): implicated, IMP PMID:22354563
- ZNF106 (zinc finger protein 106): implicated via orthology, IEA based on Zfp106 (Mmu)
- C3 (complement C3): marker via orthology, IEA based on C3 (Rno)
- GOLT1A (golgi transport 1A): implicated via orthology, IEA based on CG32576 (Dme)
- SQSTM1 (sequestosome 1): implicated via orthology, IEA based on sqst-1 (Cel), sqstm1 (Dre)
- C9orf72 (C9orf72-SMCR8 complex subunit): implicated via orthology, IEA based on alfa-1 (Cel), zgc:100846 (Dre)
- LCN2 (lipocalin 2): marker via orthology, IEA based on Lcn2 (Rno)
- PGF (placental growth factor): marker, IEP PMID:22119626
- SLC11A2 (solute carrier family 11 member 2): implicated, IAGP PMID:21276595
- EPO (erythropoietin): marker, IEP PMID:17368721
- NRG1 (neuregulin 1): implicated, IMP PMID:32032731
- NEFH (neurofilament heavy chain): implicated, IAGP PMID:9931323
- BPTF (bromodomain PHD finger transcription factor): marker, IEP PMID:9225734
- ANG (angiogenin): marker, IEP PMID:19177252 | implicated, IAGP PMID:16501576; IAGP PMID:22190368
- EPG5 (ectopic P-granules 5 autophagy tethering factor): implicated via orthology, IEA based on Epg5 (Mmu)
- IGF2R (insulin like growth factor 2 receptor): marker via orthology, IEA based on Igf2r (Rno)
- MMP1 (matrix metallopeptidase 1): marker, IEP PMID:19796283
- SARM1 (sterile alpha and TIR motif containing 1): implicated via orthology, IEA based on tir-1 (Cel)
- NEFM (neurofilament medium chain): implicated via orthology, IEA based on Nefm (Rno)
- GOT1 (glutamic-oxaloacetic transaminase 1): implicated, IDA PMID:26113413
- LRRK2 (leucine rich repeat kinase 2): marker, IEP PMID:21375368
- MMP2 (matrix metallopeptidase 2): marker, IEP PMID:19796283
- VCP (valosin containing protein): implicated via orthology, IEA based on TER94 (Dme), cdc-48.1 (Cel)
- UBQLN2 (ubiquilin 2): implicated, IAGP PMID:21857683 | implicated via orthology, IEA based on Ubqn (Dme), ubql-1 (Cel)
- GOLT1B (golgi transport 1B): implicated via orthology, IEA based on CG32576 (Dme)
- C5AR1 (complement C5a receptor 1): implicated via orthology, IEA based on C5ar1 (Rno)
- NR1D1 (nuclear receptor subfamily 1 group D member 1): implicated via orthology, IEA based on Eip75B (Dme)
- HMGB1 (high mobility group box 1): implicated, IDA PMID:23639787
- MSTN (myostatin): implicated via orthology, IEA based on Mstn (Rno)
- KEAP1 (kelch like ECH associated protein 1): marker, IEP PMID:18957896
- SYT13 (synaptotagmin 13): marker, IEP PMID:32065260
- NEFL (neurofilament light chain): implicated, IDA PMID:26273687 | marker, IEP PMID:30309882
- EIF2AK2 (eukaryotic translation initiation factor 2 alpha kinase 2): marker, IEP PMID:12675919
- ITPR2 (inositol 1,4,5-trisphosphate receptor type 2): implicated, IAGP PMID:17827064
- PTGS2 (prostaglandin-endoperoxide synthase 2): marker, IEP PMID:14511332
- CCR2 (C-C motif chemokine receptor 2): marker, IEP PMID:16857270
- ATP13A2 (ATPase cation transporting 13A2): implicated via orthology, IEA based on YPK9 (Sce), atp13a2 (Dre)
- STMN2 (stathmin 2): implicated via orthology, IEA based on Stmn2 (Mmu)
- ATP13A4 (ATPase 13A4): implicated via orthology, IEA based on YPK9 (Sce)
- KCNJ10 (potassium inwardly rectifying channel subfamily J member 10): marker via orthology, IEA based on Kcnj10 (Rno)
- ADARB1 (adenosine deaminase RNA specific B1): marker, IEP PMID:20372915; IEP PMID:22226999 | implicated via orthology, IEA based on Adarb1 (Mmu)
- GRN (granulin precursor): implicated, IAGP PMID:18184915 | marker, IEP PMID:21107132
- VEGFA (vascular endothelial growth factor A): marker, IEP PMID:16410746
- PSMC4 (proteasome 26S subunit, ATPase 4): implicated via orthology, IEA based on Psmc4 (Mmu)
- OPTN (optineurin): marker, IEP PMID:21825243 | implicated, IAGP PMID:21613650; IAGP PMID:20428114
- EWSR1 (EWS RNA binding protein 1): implicated via orthology, IEA based on caz (Dme)
- PPARGC1A (PPARG coactivator 1 alpha): marker, IEP PMID:23147503 | implicated, IMP PMID:22102466
- DLL4 (delta like canonical Notch ligand 4): implicated via orthology, IEA based on Delta (Dme)
- DCTN1 (dynactin subunit 1): implicated via orthology, IEA based on DCTN1-p150 (Dme), Dred (Dme)
- ATP13A5 (ATPase 13A5): implicated via orthology, IEA based on YPK9 (Sce)
- SERPINF1 (serpin family F member 1): marker, IEP PMID:12067231
- GSK3A (glycogen synthase kinase 3 alpha): implicated, IDA PMID:12675919
- VAPB (VAMP associated protein B and C): implicated, IAGP PMID:15372378 | implicated via orthology, IEA based on Vap33 (Dme), vpr-1 (Cel)
- PFN4 (profilin family member 4): implicated via orthology, IEA based on PFY1 (Sce), chic (Dme)
- NFE2L2 (NFE2 like bZIP transcription factor 2): marker, IEP PMID:18957896
- VDR (vitamin D receptor): implicated, IAGP PMID:26190642
- AOX1 (aldehyde oxidase 1): implicated, IAGP PMID:7570184
- CHMP2B (charged multivesicular body protein 2B): implicated, IAGP PMID:16807408
- TXNRD1 (thioredoxin reductase 1): implicated, IAGP PMID:18996185
- ALS2CL (ALS2 C-terminal like): implicated via orthology, IEA based on Als2 (Dme)
- UBQLN3 (ubiquilin 3): implicated via orthology, IEA based on ubql-1 (Cel)
- UBQLN1 (ubiquilin 1): implicated via orthology, IEA based on Ubqn (Dme), ubql-1 (Cel)
- IGF1R (insulin like growth factor 1 receptor): marker via orthology, IEA based on Igf1r (Rno)
- MAP4 (microtubule associated protein 4): implicated via orthology, IEA based on ptl-1 (Cel)
- PTPRZ1 (protein tyrosine phosphatase receptor type Z1): marker via orthology, IEA based on Ptprz1 (Rno)
- DLL1 (delta like canonical Notch ligand 1): implicated via orthology, IEA based on Delta (Dme)
- FUS (FUS DNA/RNA binding protein): implicated via orthology, IEA based on caz (Dme), fus (Dre) | implicated, IAGP PMID:22055719; IMP PMID:21408206
- MMP9 (matrix metallopeptidase 9): marker, IEP PMID:19796283
- UBQLN4 (ubiquilin 4): implicated via orthology, IEA based on Ubqn (Dme), ubql-1 (Cel)
- DPP6 (dipeptidyl peptidase like 6): implicated, IAGP PMID:18708572
- MT3 (metallothionein 3): marker, IEP PMID:12417341
- HDAC4 (histone deacetylase 4): marker, IEP PMID:23824486
- UNC13A (unc-13 homolog A): implicated, IAGP PMID:19734901
- TIAL1 (TIA1 cytotoxic granule associated RNA binding protein like 1): implicated via orthology, IEA based on PUB1 (Sce)
- TIA1 (TIA1 cytotoxic granule associated RNA binding protein): implicated via orthology, IEA based on PUB1 (Sce)
- PON3 (paraoxonase 3): implicated, IAGP PMID:16822964
- SOD1 (superoxide dismutase 1): implicated, IAGP PMID:18947433; IDA PMID:26826269 | marker, IEP PMID:23147550 | implicated via orthology, IEA based on SOD1 (Sce), Sod1 (Dme), sod-1 (Cel), sod1 (Dre)
- PSMC5 (proteasome 26S subunit, ATPase 5): implicated via orthology, IEA based on RPT6 (Sce)

Shown not to apply (4):
- UNC13A : not implicated, IAGP PMID:20385924
- DPP6 : not implicated, IAGP PMID:20137488
- MTHFR : not implicated, IAGP PMID:21868135
- ANG : not implicated, IAGP PMID:17462671

Further genes annotated to more specific terms (40):
- ANXA11 (annexin A11)
- ANXA7 (annexin A7)
- ATXN2 (ataxin 2)
- ATXN2L (ataxin 2 like)
- CHCHD2 (coiled-coil-helix-coiled-coil-helix domain containing 2)
- CHCHD2P9 (coiled-coil-helix-coiled-coil-helix domain containing 2 pseudogene 9)
- CHMP2A (charged multivesicular body protein 2A)
- ERBB4 (erb-b2 receptor tyrosine kinase 4)
- FIG4 (FIG4 phosphoinositide 5-phosphatase)
- GSTO1 (glutathione S-transferase omega 1)
- GSTO2 (glutathione S-transferase omega 2)
- HNRNPA1 (heterogeneous nuclear ribonucleoprotein A1)
- KIF5A (kinesin family member 5A)
- LRP12 (LDL receptor related protein 12)
- MATR3 (matrin 3)
- MSI1 (musashi RNA binding protein 1)
- MSI2 (musashi RNA binding protein 2)
- NEK1 (NIMA related kinase 1)
- NEK8 (NIMA related kinase 8)
- NEK9 (NIMA related kinase 9)
- PCDHA10 (protocadherin alpha 10)
- PFN1 (profilin 1)
- PRPH (peripherin)
- SETX (senataxin)
- SIGMAR1 (sigma receptor chaperone 1)
- SNCG (synuclein gamma)
- SOD2 (superoxide dismutase 2)
- SPG11 (SPG11 vesicle trafficking associated, spatacsin)
- TBK1 (TANK binding kinase 1)
- TRPM7 (transient receptor potential cation channel subfamily M member 7)
- TUBA1A (tubulin alpha 1a)
- TUBA1B (tubulin alpha 1b)
- TUBA1C (tubulin alpha 1c)
- TUBA3C (tubulin alpha 3c)
- TUBA3D (tubulin alpha 3d)
- TUBA3E (tubulin alpha 3e)
- TUBA4A (tubulin alpha 4a)
- TUBA8 (tubulin alpha 8)
- TUBAL3 (tubulin alpha like 3)
- VPS54 (VPS54 subunit of GARP complex)
